Neonectria lugdunensis: curated Gene Ontology annotations
Source: UniProt-GOA
Evidence codes: IDA direct assay

metal chelating activity (molecular function, GO:0046911)
- P84865 (Metallothionein): enables, IDA PMID:15939401
